Organism: Mus musculus
Source: Alliance of Genome Resources disease annotations
Evidence codes: IEA electronic annotation

Associated genes (1):
- Trrap (transformation/transcription domain-associated protein): implicated via orthology, IEA based on TRRAP (Hsa)

Disease: autosomal dominant nonsyndromic deafness 75
An autosomal dominant nonsyndromic deafness that has material basis in heterozygous mutation in the TRRAP gene on chromosome 7q22.1.
Identifier: DOID:0112166
Synonyms: autosomal dominant deafness 75; DFNA75; HEARING LOSS, AUTOSOMAL DOMINANT 75
Parent terms: is a autosomal dominant nonsyndromic deafness
